Organism: Drosophila melanogaster
Source: FlyEnrichr library GO Biological Process GeneRIF Predicted zscore
Set type: genes predicted for the term from their co-expression with genes already linked to it

Genes (87):
- trp (transient receptor potential)
- ema (endosomal maturation defective)
- kug (kugelei)
- alpha-Spec (alpha Spectrin)
- kst (karst)
- Als2 (Amyotrophic lateral sclerosis 2)
- Rbcn-3A (Rabconnectin-3A)
- trio (trio)
- Sik2 (Salt-inducible kinase 2)
- Uggt (UDP-glucose-glycoprotein glucosyltransferase)
- spg (sponge)
- Ada2a (transcriptional Adaptor 2a)
- Atg2 (Autophagy-related 2)
- Vha100-1 (Vacuolar H[+] ATPase 100kD subunit 1)
- l(2)gd1 (lethal (2) giant discs 1)
- Slik (Sterile20-like kinase)
- ninaC (neither inactivation nor afterpotential C)
- Ten-m (Tenascin major)
- mop (myopic)
- LanB1 (LanB1)
- C1GalTA (Core 1 Galactosyltransferase A)
- htt (huntingtin)
- Sara (Smad anchor for receptor activation)
- Pi3K59F (Phosphatidylinositol 3-kinase 59F)
- babo (baboon)
- Sos (Son of sevenless)
- par-1 (par-1)
- Su(dx) (Suppressor of deltex)
- Rme-8 (Receptor mediated endocytosis 8)
- Hem (HEM-protein)
- Apc (APC-like)
- mbc (myoblast city)
- puc (puckered)
- Dark (Death-associated APAF1-related killer)
- Culd (CUB and LDLa domain)
- SCAR (SCAR)
- bchs (blue cheese)
- crc (cryptocephal)
- gammaCOP (Coat Protein (coatomer) gamma)
- cora (coracle)
- Hcs (Holocarboxylase synthetase)
- Bruce (BIR repeat containing ubiquitin-conjugating enzyme)
- Tnks (tankyrase)
- mys (myospheroid)
- Ide (Insulin degrading metalloproteinase)
- beta-Spec (beta Spectrin)
- Ipk1 (Inositol phosphate kinase 1)
- gig (gigas)
- Opa1 (Optic atrophy 1)
- Pcf11 (Pcf11 cleavage and polyadenylation factor subunit)
- tefu (telomere fusion)
- Arr2 (Arrestin 2)
- CarT (Carcinine transporter)
- Fbxl4 (F box and leucine-rich-repeat gene 4)
- Patronin (patronin)
- CDase (Ceramidase)
- Stat92E (Signal-transducer and activator of transcription protein at 92E)
- Pkn (Protein kinase N)
- Cyfip (Cytoplasmic FMR1 interacting protein)
- CG3632 (uncharacterized protein)
- stops (slow termination of phototransduction)
- Itpr (Inositol 1,4,5,-trisphosphate receptor)
- Kdm2 (Lysine demethylase 2)
- Ire1 (Inositol-requiring enzyme-1)
- unc-5 (unc-5)
- pigs (pickled eggs)
- Swip-1 (Swiprosin-1)
- Pvf2 (PDGF- and VEGF-related factor 2)
- Synj (Synaptojanin)
- DIP2 (DISCO Interacting Protein 2)
- Cap-D3 (Chromosome associated protein D3)
- Madm (MLF1-adaptor molecule)
- Klp64D (Kinesin-like protein at 64D)
- TM9SF2 (Transmembrane 9 superfamily protein member 2)
- Graf (GTPase regulator associated with FAK)
- Lrrk (Leucine-rich repeat kinase)
- Dhc64C (Dynein heavy chain 64C)
- Uvrag (UV-resistance associated gene)
- mle (maleless)
- RasGAP1 (Ras GTPase activating protein 1)
- Chc (Clathrin heavy chain)
- wnd (wallenda)
- Vps16A (Vacuolar protein sorting 16A)
- tud (tudor)
- mib1 (mind bomb 1)
- RhoGEF2 (Rho guanine nucleotide exchange factor 2)
- Fak (Focal adhesion kinase)

Gene set: phospholipid translocation (GO:0045332)
